# PMC9338531-13046 2022 2445 MOESM18 ESM.xlsx-AASE HepG2 KD-GeneID AR

Organism: Homo sapiens
Source: Enrichr library Rummagene transcription factors
Set type: gene sets mined from supplementary tables of open-access papers
Resource: https://rummagene.com/

Genes (78):
- BRD9 (bromodomain containing 9)
- NRGN (neurogranin)
- ENTREP3 (endosomal transmembrane epsin interactor 3)
- PGAP2 (post-GPI attachment to proteins 2)
- SLC38A9 (solute carrier family 38 member 9)
- ATP2C1 (ATPase secretory pathway Ca2+ transporting 1)
- STX16 (syntaxin 16)
- CALCOCO1 (calcium binding and coiled-coil domain 1)
- CBLL1 (Cbl proto-oncogene like 1)
- ARHGAP17 (Rho GTPase activating protein 17)
- MTO1 (mitochondrial tRNA translation optimization 1)
- PPIA (peptidylprolyl isomerase A)
- EVI5 (ecotropic viral integration site 5)
- ANKZF1 (ankyrin repeat and zinc finger peptidyl tRNA hydrolase 1)
- KLHL2 (kelch like family member 2)
- SPECC1L (sperm antigen with calponin homology and coiled-coil domains 1 like)
- ALKBH2 (alkB homolog 2, alpha-ketoglutarate dependent dioxygenase)
- WASF1 (WASP family member 1)
- PRKAB2 (protein kinase AMP-activated non-catalytic subunit beta 2)
- MELK (maternal embryonic leucine zipper kinase)
- DMTF1 (cyclin D binding myb like transcription factor 1)
- MRPL11 (mitochondrial ribosomal protein L11)
- NPEPPS (aminopeptidase puromycin sensitive)
- DHRS4L1 (dehydrogenase/reductase 4 like 1 (pseudogene))
- CBR4 (carbonyl reductase 4)
- MORF4L2 (mortality factor 4 like 2)
- BPTF (bromodomain PHD finger transcription factor)
- TRA2A (transformer 2 alpha homolog)
- COP1 (COP1 E3 ubiquitin ligase)
- ABI1 (abl interactor 1)
- AURKA (aurora kinase A)
- THRAP3 (thyroid hormone receptor associated protein 3)
- DHRS4L2 (dehydrogenase/reductase 4 like 2)
- HCFC1 (host cell factor C1)
- MINDY1 (MINDY lysine 48 deubiquitinase 1)
- IKBIP (IKBKB interacting protein)
- ASPM (assembly factor for spindle microtubules)
- CHCHD7 (coiled-coil-helix-coiled-coil-helix domain containing 7)
- CEP70 (centrosomal protein 70)
- ARIH2 (ariadne RBR E3 ubiquitin protein ligase 2)
- HMGXB4 (HMG-box containing 4)
- RBM10 (RNA binding motif protein 10)
- EIF3B (eukaryotic translation initiation factor 3 subunit B)
- RBFOX2 (RNA binding fox-1 homolog 2)
- TGFBR2 (transforming growth factor beta receptor 2)
- SGSM2 (small G protein signaling modulator 2)
- OSBP2 (oxysterol binding protein 2)
- APOO (apolipoprotein O)
- RNF111 (ring finger protein 111)
- DHRS4 (dehydrogenase/reductase 4)
- GPS1 (G protein pathway suppressor 1)
- F3 (coagulation factor III, tissue factor)
- TAF1D (TATA-box binding protein associated factor, RNA polymerase I subunit D)
- TMEM126A (transmembrane protein 126A)
- SCFD1 (sec1 family domain containing 1)
- DUSP3 (dual specificity phosphatase 3)
- SMC6 (structural maintenance of chromosomes 6)
- CCDC77 (coiled-coil domain containing 77)
- GALT (galactose-1-phosphate uridylyltransferase)
- APEX1 (apurinic/apyrimidinic endodeoxyribonuclease 1)
- RAB5IF (RAB5 interacting factor)
- TPD52L1 (TPD52 like 1)
- PAK4 (p21 (RAC1) activated kinase 4)
- SDR39U1 (short chain dehydrogenase/reductase family 39U member 1)
- MYL6B (myosin light chain 6B)
- GTF2H4 (general transcription factor IIH subunit 4)
- REPS1 (RALBP1 associated Eps domain containing 1)
- APBB3 (amyloid beta precursor protein binding family B member 3)
- CBLL2 (Cbl proto-oncogene like 2)
- CCDC66 (coiled-coil domain containing 66)
- SCYL1 (SCY1 like pseudokinase 1)
- PPP6R3 (protein phosphatase 6 regulatory subunit 3)
- PLAGL1 (PLAG1 like zinc finger 1)
- ATF2 (activating transcription factor 2)
- FIGNL1 (fidgetin like 1)
- ANKRD27 (ankyrin repeat domain 27)
- GAPVD1 (GTPase activating protein and VPS9 domains 1)
- RNF182 (ring finger protein 182)

Study: PMC9338531
